Organism: Homo sapiens
Source: miEAA, miRPathDB GO Biological process mature

microRNAs (1):
hsa-miR-223-3p

microRNA set: nicotinamide nucleotide metabolic process
